Organism: Caenorhabditis elegans
Source: Alliance of Genome Resources disease annotations
Evidence codes: IEA electronic annotation

Associated genes (1):
- shn-1 (Protein shank): implicated via orthology, IEA based on SHANK3 (Hsa), Shank3 (Mmu), Shank3 (Rno)

Disease: Phelan-McDermid syndrome
A chromosomal deletion syndrome that has material basis in a deletion, translocation, ring chromosome formation or other structural change of the terminal end of chromosome 22 in the 22q13 region or a disease-causing mutation of the SHANK3 gene and that is characterized by neonatal hypotonia, absent to severely delayed speech, global developmental delay, and minor dysmorphic facial features. Most cases of 22q13.3 deletion syndrome are not inherited with 20% of cases (autosomal dominant) inherited from a parent. The deletion occurs most often as a random event during the formation of reproductive cells (eggs or sperm) or in early fetal development.
Identifier: DOID:0080354
Synonyms: 22q13.3 deletion syndrome; 22q13 deletion syndrome; chromosome 22q13.3 deletion syndrome; monosomy 22q13; monosomy 22q13 syndrome; PHMDS
Parent terms: is a chromosomal deletion syndrome
